ZBTB20 (zinc finger and BTB domain containing 20)
Homo sapiens, ChEA3 tissue library, other lower GI

Content: genes co-expressed with the factor in samples of this tissue

Co-expressed genes (300):
PLEKHA5, FBXO15, RP11-315D13.1, CYP46A1, ADAM32, TRAPPC3L, RP11-484L7.2, LHFPL5, RP11-749H20.3, CCDC169, TIGD1, WFDC12, AL138479.3, TECRL, IQCF3, FCRL5, DELEC1, NECTIN4-AS1, SHOC1, MAP1LC3BP1, ZNF670-ZNF695, RP11-182I10.2, TMC2, KCNV1, RP11-775J23.2,
RP11-317B17.4, AP002962.1, TPRXL, RP11-157K17.5, MESTP1, BNIP3P10, RNF138P1, DYNAP, CFAP69, RP11-182I10.1, NXNL2, CHCHD4P5, CYB5R4, EFHC1, RP4-620E11.4, AC002400.1, RP11-39E3.5, AC008072.1, ZNF37A, SERPINA10, AC000367.1, INTU, REV3L, TEX35, DDHD1,
AP004289.1, RP11-86K22.1, VPS13B, CFL1P1, CPN2, ERVW-1, RPS4XP5, AC011242.5, CAPS2, RP11-453N18.1, RP11-631M21.7, DDX18P5, PRDX3P4, RP1-37M3.8, CLN5, MARK2P8, RP11-95J11.1, CTD-2540L5.9, TPH2, GADL1, KIAA0825, GGNBP1, PNPLA5, RP11-75A9.3, ATP6V0E1P1,
PGBD2, RP11-455G16.1, ZPBP2, ARL4AP1, PSMD10P1, GCSAML, TAS2R3, AC024560.3, TRPS1, NOPCHAP1, CPLANE1, CCDC144BP, IGFL4, SOX5, RPL13P4, SNRPGP18, ZNF333, B4GALNT2, HSPA8P4, STK3, SMG1, THADA, SPATA6L, RP11-809N8.6, SRD5A1,
FCF1P5, ATXN1, VPS13C, ASB4, RP4-591B8.2, RP11-402L5.2, RP11-316K19.3, RP11-1029M24.4, RP11-274J7.3, TUBB8P1, USP17L7, WFDC11, AP000769.1, KMT2C, RP11-631M6.3, RP11-393I2.2, POU5F2, LECT2, CCDC172, RP11-95I19.2, RAB11FIP1P1, FGF13, SETP10, TFPI, CTD-2554C21.2,
GOLGB1, RAD51AP1P1, RP11-373N22.4, SHPRH, ZDHHC15, RPL23AP50, AC069063.1, TSEN15P2, RPS29P22, MAGI2, FNTA, RP11-972L6.2, AKR1B15, ZNF280D, POTEC, HSPE1P11, RP11-351O1.4, LAMA2, AC096921.2, AL023806.1, TIMM9P1, BPTF, ZNF480, ACSM6, TAS2R30,
RP11-180P8.4, RP1-224A6.8, AC104058.1, RP11-474L11.5, ZNF471, NANOGP5, AC006994.1, SZT2, NAA11, RP11-379F4.1, KYNU, ATM, CCDC144A, RP11-384A12.1, ENPP7P12, PHB1P2, DDX18P1, TMEM14EP, RNASEL, HTRA4, MTAP, AL137164.1, RGR, UNC80, OSTCP8,
RP11-539G18.1, PPIAP10, LINC02898, CTTNBP2, XAF1, PDHA1P1, ATXN3, EFCAB6, RP11-220I1.4, RP11-477E3.2, TESPA1, UGGT2, BMPR1AP1, B3GAT1, SPATA31G1, RP11-801G16.2, PRDM7, NPAP1, RPL36AP41, GTF2F2P1, ZNF37BP, XRCC2, HRNR, NUDT13, IGFL3,
MACF1, RPL5P14, RAD51B, TAS2R64P, ADAMTS9, RP11-680L20.1, UBE2CP1, SCB-64M4.1, AC002543.2, RP11-72B4.2, JTBP1, RPS16P5, TET2, MYLK3, RNF152, RP11-345I18.4, CCDC30, BTLA, USP34, ATG12P2, RP11-329J18.4, HIGD1AP16, RP11-1264N5.1, COX6CP17, RP11-506H20.2,
ZNF621, COA1, AC004076.7, GCM2, WDFY3, CTD-2381F24.1, SPTLC3, PTPN20, RP1-290F12.3, SLC2A3P2, AL596220.1, RANBP2, AC004945.1, ATR, AC069063.2, SLFN12L, PAPOLB, RP11-767N6.2, PSME4, RPL12P11, RPL31P58, OR11A1, RP11-177N22.2, TCF12, RLIMP1,
KLRD1, RP11-568G11.4, SPATA31F1, ATP6V1G1P4, RP3-415N12.1, ZNF562, PDS5B, RP11-522B15.6, RP11-203I2.2, AC003989.3, GLRA1, ZNF254, ALPK1, OR13D3P, MON2, FAM185BP, SMG1P3, UTRN, RP11-406H23.5, PRDM5, CCDC83, RP11-52I18.1, PPP1R11P2, BRD7P4, PRH2,
TTC7B, SCART1, ARHGEF12, AL590762.10, DYNC2H1, LCLAT1, NDUFA3P2, PUS7L, MRTFB, MYO9A, TRDMT1, AC109631.1, MTR, ZNF782, RESF1, RPS6KL1, CCNB2P1, RPL17P40, RPL7P14, LRFN5, RUFY3, AP004290.1, RP11-9J18.1, PIK3C3, RSPRY1
